# MYC (MYC proto-oncogene, bHLH transcription factor)

Organism: Homo sapiens
Source: ChEA3, GTEx co-expression library
Content: the 300 genes whose expression follows the factor's most closely across GTEx samples

Co-expressed genes (300):
KLF4, PPRC1, ETV3, SIK1, YTHDF2, ADRB2, SLC10A6, DDX21, LMNA, ZNF800, KLF6, EIF4A1, WDR43, FOSB, CDKN1A, PIM1, DHX15, ETF1, TLCD3A, TRAF3IP2, SERPINB8, SOCS3, EGFR, UTP15, AMMECR1,
AMMECR1L, NIP7, SNORA48, TRIM35, RRAGC, RND3, YRDC, EIF4A3, GAR1, NFKBIZ, MIDEAS, KLF11, PPP1R15B, TNS4, FBL, EGR3, ITPKC, HNRNPF, IL36R, LTV1, GNAI3, NOM1, TP53, TFAP2C, CNOT12,
DDX47, G3BP1, SLC35F2, WEE1, SLC12A9-AS1, SERBP1, KLF3, CSNK1A1, SACK1B, NIPAL4, GRWD1, RNH1, UGCG, DNMBP, ZNF750, RPL29, RIOK1, CLDN1, TIPARP, RPL39, TGIF1, SF3B3, SDR42E1, KLC3, THBD,
ETS2, IER2, METRNL, ADNP2, BICD2, QTRT2, TP63, DEGS1, PERP, ADAM15, CDCA4, ZNF598, DSC3, TGM5, TFAP2A, SLC25A43, SNORA52, LINC00640, NECTIN4, RPS18, GJB3, CCNT1, POU2F3, RPL18A, FOSL1,
CD44, IL20RB, KLF10, BTF3, IRF6, COL17A1, ARF6, SNHG15, CCNL1, ATP7A, SNHG17, AQR, PUM3, STK24, SERPINB5, TMEM45A, SLC38A2, JUNB, TRIM29, CENPP, MAP3K8, CTTNBP2NL, ABCA12, KRT14, TET3,
GPNMB, GATA3, ATXN3, DCUN1D3, NCK1, KRT1, MMP19, KRT80, RPL27, RPLP2, SNORA63B, XG, RCC2, ITPRIP, LAMB4, BTG1, SERTAD2, SBSN, ZNF217, RPL36A, ELF1, IPPK, APRT, DSP, MAPK1IP1L,
KRT10, KRTDAP, NXT1, FOSL2, RPLP0, GNL2, SLC61A1, TUFT1, UTP3, ADGRF4, SACK1C, WFDC5, SDR9C7, SNORD83A, RDH12, IL20RA, PARD6G, FBXO28, HS3ST6, RPLP1, RAB35, ALKBH2, CAPNS2, CERS3, COA5,
PKP1, UMPS, DMKN, SNORA27, LONRF1, PTBP1, EFNB1, TGS1, DKC1, NOLC1, KCNK7, PA2G4, LTB4R2, OTULIN, ZDHHC5, RNF39, SPTY2D1, HEATR1, DUSP11, PES1, ZNF57, BARD1, AADACL2, PLA2G4F, PPP1R13L,
RPS12, ACBD3, CASP14, UTP25, RALBP1, WDR36, SERTAD1, TNFAIP3, GJB4, LY6G6C, TRA2B, PLA2G4E, ACVR2A, FZD6, PGRMC2, GNL3, RIPK1, ALOX12B, ARHGEF19, ARRDC1-AS1, SNORA81, TINCR, IFFO2, LIPK, MCMBP,
ZC3H12A, SRP72, LGALS7, NKPD1, EFNA4, BNIPL, BPIFC, KRT77, POGLUT1, TMEM43, EDDM13, SNORA71B, RPL12, MTA2, PCF11, ZFP36L1, RPS15A, PGLYRP3, SLC39A2, LGALSL, RPS2, SLC1A5, NAT10, MAK16, SCAF4,
RAB38, JUP, RPS13, RPL10A, SACK1G, SERPINB7, MLIP-IT1, FOXN1, GJB5, ZNF317, HNRNPAB, SNRPB, PPAN, SH3GL1, ARHGEF5, GALNT1, THEM5, NOP14, POF1B, DLX5, KLF8, PTPN13, NFKB1, ADGRF2P, EIF3D,
ACER1, LYPD6B, SMU1, LRRC8E, AHNAK2, IRX3, SNORA71A, TUT7, CDS2, KLK7, REEP4, WRN, TAF4B, SDE2, CARD14, APCDD1, EPHX3, EIF6, DHX8, RNF227, HIVEP1, CCL27, C1orf74, MCL1, AACS
